oxidoreductase activity, acting on paired donors, with incorporation or reduction of molecular oxygen, NAD(P)H as one donor, and incorporation of one atom of oxygen
Macaca mulatta, Gene Ontology annotations

Catalysis of an oxidation-reduction (redox) reaction in which hydrogen or electrons are transferred from NADH or NADPH and one other donor, and one atom of oxygen is incorporated into one donor.

Identifier: GO:0016709
Parent terms: is a monooxygenase activity; is a oxidoreductase activity, acting on paired donors, with incorporation or reduction of molecular oxygen
Child terms with annotated genes: N,N-dimethylaniline monooxygenase activity (5); kynurenine 3-monooxygenase activity (1); nitric-oxide synthase activity (3); trimethylamine monooxygenase activity (2); ketosteroid monooxygenase activity (5); albendazole monooxygenase activity (1); hypotaurine monooxygenase activity (2); anandamide epoxidase activity (1); F-actin monooxygenase activity (3); 3-demethoxyubiquinone 3-hydroxylase (NADH) activity (1)
Aspect: molecular function
Evidence codes: IBA biological aspect of ancestor; IEA electronic annotation

Genes annotated directly (2):
- MICAL3 (microtubule associated monooxygenase, calponin and LIM domain containing 3): enables, IBA
- MICAL2 (microtubule associated monooxygenase, calponin and LIM domain containing 2): enables, IBA

Genes annotated directly: enables, IEA (5):
- COQ6 (coenzyme Q6, monooxygenase)
- COQ7 (coenzyme Q7, hydroxylase)
- CYP26A1 (cytochrome P450 family 26 subfamily A member 1)
- CYP26B1 (cytochrome P450 family 26 subfamily B member 1)
- MICAL1 (microtubule associated monooxygenase, calponin and LIM domain containing 1)

Further genes annotated to more specific terms (15):
- AKR1D1 (aldo-keto reductase family 1 member D1)
- NOS1 (nitric oxide synthase 1)
- AKR1C2 (aldo-keto reductase family 1, member C2)
- FMO1 (flavin containing dimethylaniline monoxygenase 1)
- CYP4X1 (cytochrome P450 family 4 subfamily X member 1)
- LOC711440 (aldo-keto reductase family 1 member C3)
- NOS3 (nitric oxide synthase 3)
- KMO (kynurenine 3-monooxygenase)
- FMO4 (flavin containing dimethylaniline monoxygenase 4)
- FMO2 (flavin containing dimethylaniline monoxygenase 2)
- FMO5 (flavin containing dimethylaniline monoxygenase 5)
- LOC722496 (aldo-keto reductase family 1 member C8)
- NOS2 (nitric oxide synthase 2)
- AKR1C1 (aldo-keto reductase family 1, member C1 (dihydrodiol dehydrogenase 1; 20-alpha (3-alpha)-hydroxysteroid dehydrogenase))
- FMO3 (flavin containing dimethylaniline monoxygenase 3)
